# deoxyribonuclease II activity

Organism: Danio rerio
Source: Gene Ontology annotations
Aspect: molecular function
Evidence codes: IEA electronic annotation

Catalysis of the endonucleolytic cleavage of DNA to nucleoside 3'-phosphates and 3'-phosphooligonucleotide end-products.

Genes annotated directly (1):
- dnase2b (deoxyribonuclease 2 beta): enables, IEA

Identifier: GO:0004531
Parent terms: is a DNA endonuclease activity, producing 3'-phosphomonoesters
